Transcription factor: PURB (purine rich element binding protein B)
Species: Homo sapiens
Database: ChEA3 tissue library, upper GI
Content: genes co-expressed with the factor in samples of this tissue

Co-expressed genes (300):
HIPK3, LNPEP, USP34, AHNAK, PPP1R12B, ATL3, TXNIP, DST, GLUL, MACF1, LAMC1, ITGA1, VCL, PCNX1, VPS13D, ITGAV, LPP, AC013264.1, SORBS1, TGFBR2, CSRP1, SPTBN1, TLN1, ZBTB47, USP9X,
LRP1, LAMB2, PRUNE2, COL12A1, IL6ST, SYNPO2, ATP8A2P2, BMP2KL, SNRPGP18, DOCK11, ARRDC4, SLMAP, FLNA, PPP1CB, TACC1, UBR4, ATP2B4, CTNNB1, RP11-430C7.2, NOTCH2, CTD-2010I16.1, MAMDC2, PICALM, TEAD1, DENND4C,
PGM5, AP004289.2, HUWE1, MAOA, PYGB, FAT1, TIMP3, NIBAN1, AC006994.1, HSPG2, FOSL2, STK38L, SVIL, UBR5, DDX3X, ANTXR2, GSN, FKBP5, PTTG1P1, CYBRD1, HECTD1, PALLD, C7, CDC50A, TMEM14EP,
UHMK1, TMTC1, DUTP7, ZFYVE9, NSD1, PCYT1A, LARP4B, ATP11B, LTBP1, FBXO32, CLTC, CLIC4, RP11-266L9.6, VPS13A, AFF4, SACS, TMED7, RP5-979D14.1, KLF9, WNK1, RP1-37M3.8, ARHGEF17, CTD-2540L5.9, HSPE1P26, JCAD,
CTB-78O21.1, TNS1, PCDHGA4, RNF169, EEF2, COL4A2, ATL2, DMD, CSDE1, AC096921.2, EVC, APPL2, YBX1P3, CNN1, FLNC, HMCN1, EIF4B, ASB5, RP11-258C19.4, SLC39A9, RP11-797J4.1, MYH11, IFNK, MBNL1, NDUFAF4P4,
JAK2, GPR52, CCDC50, EOGT, SUMO2P8, DYNC1H1, MAPK6P3, SETX, STON1, ADGRG6, CRY2, HCRTR1, PLCG2, BIRC6, SMG1, TMEM252, FYCO1, ITGA7, MDN1, ACOX1, RP11-829H16.5, SLC38A1, RP11-712B9.6, PTPRS, RP11-958N24.1,
KITLG, MED13L, CHRDL1, RANBP2, RP11-46A10.8, AC003989.4, CPD, AC004945.1, IVNS1ABP, RP11-225N10.3, ZNF460, TAS2R20, PARP14, SP1, MYO1C, CACNA1H, RASSF3, DAAM2, TAS2R31, ARHGAP5, CANX, SPTAN1, H4C4, TACR2, NID1,
ELL2, EHBP1L1, HYAL2, IL17RC, RC3H2, CIC, NID2, JMY, HSPB8, H2BC4, PCDHGA11, RP11-474L11.5, TRIP12, COBLL1, MEX3C, ERRFI1, VPS13C, GPX3, TAS2R19, IRAG1, ITPR1, SGMS2, ARHGAP10, ITGA5, ANKRD28,
PITPNB, FGL2, CNTN1, CTNND1, TNS2, MAP3K6, CASQ2, CDK13, HMGN4, CAVIN1, SHMT1P1, RP11-177N22.2, SORT1, TAS2R3, JPH2, BTC, CNTNAP3P2, CTD-2381F24.1, MYZAP, RIPK1, COL4A1, RP11-445J14.1, LRP6, MYOC, RP13-36G14.3,
LARP4, HERC2, ADAM19, POM121L14P, POPDC1, NFE2L1, SHLD2P2, C3, USP24, GNA13, AHCTF1, PKD1, RP4-614C10.1, OGT, BRWD1, PIK3C2A, ATP1A2, PIK3R1, LOC100421166, RP11-47G11.2, AOC3, MARK2P8, DNAJC13, SYDE2, ZNF106,
TAS2R43, HMOX1, LIFR, EPHA7, AHNAK2, AC019070.1, GPD1L, PHACTR2P1, RAB11FIP1P1, FMOD, NANOGP5, PRPF8, ASPH, ALMS1, ETF1, SIK3, AK4, SPECC1L, RNF148, KCNMA1, VWA8, RPL7L1P9, ESYT2, IGSF9B, BLTP1,
PDE5A, EDDM3CP, AFF1, GORASP1, ARHGEF12, QRSL1P3, LRATD2, TENT5B, RP11-311B14.1, CCDC69, TRPC4, H1-2, MCL1, NRP2, MYCBP2, PCDHGB3, H2AC13, MIB1, ZBTB16, HERC1, COL4A6, IL4R, LMTK2, RP11-379F4.1, PRDX3P1
